tubulin N-terminal-methionine acetyltransferase activity
Danio rerio, Gene Ontology annotations

Catalysis of the reaction: acetyl-CoA + N-terminal L-methionyl-[tubulin] = CoA + H+ + N-terminal N(alpha)-acetyl-L-methionyl-[tubulin]. The N-terminus of both alpha- and beta-tubulin are acetylated.

Identifier: GO:0120519
Synonyms: tubulin N-terminal N-acetyltransferase activity
Parent terms: is a protein-N-terminal amino-acid acetyltransferase activity
Aspect: molecular function
Evidence codes: IBA biological aspect of ancestor; IEA electronic annotation

Genes annotated directly (1):
- nat9 (N-acetyltransferase 9): enables, IEA; IBA
